Organism: Mus musculus
Source: miEAA, GO Annotations indirect mature

microRNAs (354):
mmu-let-7b-5p, mmu-miR-101a-3p, mmu-miR-101b-3p, mmu-miR-103-3p, mmu-miR-105, mmu-miR-106a-5p, mmu-miR-106b-5p, mmu-miR-1187, mmu-miR-1192, mmu-miR-1195, mmu-miR-1198-5p, mmu-miR-1199-5p, mmu-miR-122-5p, mmu-miR-124-3p, mmu-miR-124-5p, mmu-miR-125a-5p, mmu-miR-125b-2-3p, mmu-miR-125b-5p, mmu-miR-126a-5p, mmu-miR-128-3p, mmu-miR-129-1-3p, mmu-miR-129-2-3p, mmu-miR-129-5p, mmu-miR-1306-5p, mmu-miR-130a-3p,
mmu-miR-130b-3p, mmu-miR-132-3p, mmu-miR-135b-5p, mmu-miR-136-5p, mmu-miR-137-3p, mmu-miR-139-5p, mmu-miR-141-3p, mmu-miR-143-3p, mmu-miR-144-3p, mmu-miR-146a-3p, mmu-miR-146a-5p, mmu-miR-146b-5p, mmu-miR-148a-3p, mmu-miR-148b-3p, mmu-miR-149-5p, mmu-miR-150-5p, mmu-miR-151-5p, mmu-miR-152-3p, mmu-miR-153-3p, mmu-miR-155-3p, mmu-miR-155-5p, mmu-miR-15a-5p, mmu-miR-15b-5p, mmu-miR-16-5p, mmu-miR-17-5p,
mmu-miR-181a-5p, mmu-miR-182-3p, mmu-miR-183-5p, mmu-miR-184-3p, mmu-miR-1843a-5p, mmu-miR-1843b-5p, mmu-miR-186-5p, mmu-miR-187-3p, mmu-miR-188-3p, mmu-miR-188-5p, mmu-miR-1894-3p, mmu-miR-1894-5p, mmu-miR-1896, mmu-miR-1897-5p, mmu-miR-1906, mmu-miR-1907, mmu-miR-190a-5p, mmu-miR-1927, mmu-miR-1930-5p, mmu-miR-1931, mmu-miR-1936, mmu-miR-1942, mmu-miR-1943-5p, mmu-miR-1949, mmu-miR-1950,
mmu-miR-1954, mmu-miR-1955-3p, mmu-miR-1958, mmu-miR-195a-5p, mmu-miR-1960, mmu-miR-1968-5p, mmu-miR-1971, mmu-miR-1981-5p, mmu-miR-1983, mmu-miR-199a-3p, mmu-miR-199a-5p, mmu-miR-199b-3p, mmu-miR-19a-3p, mmu-miR-19b-3p, mmu-miR-1a-3p, mmu-miR-1b-5p, mmu-miR-200a-3p, mmu-miR-200b-3p, mmu-miR-200c-3p, mmu-miR-202-5p, mmu-miR-203-3p, mmu-miR-204-5p, mmu-miR-205-5p, mmu-miR-206-3p, mmu-miR-20a-5p,
mmu-miR-210-3p, mmu-miR-210-5p, mmu-miR-211-5p, mmu-miR-2136, mmu-miR-216a-5p, mmu-miR-216b-5p, mmu-miR-218-5p, mmu-miR-219a-5p, mmu-miR-22-3p, mmu-miR-22-5p, mmu-miR-221-3p, mmu-miR-223-3p, mmu-miR-24-3p, mmu-miR-25-3p, mmu-miR-26a-5p, mmu-miR-26b-5p, mmu-miR-27a-3p, mmu-miR-27b-3p, mmu-miR-28b, mmu-miR-28c, mmu-miR-290a-3p, mmu-miR-290a-5p, mmu-miR-291a-3p, mmu-miR-292a-3p, mmu-miR-292a-5p,
mmu-miR-294-3p, mmu-miR-295-3p, mmu-miR-297a-5p, mmu-miR-297b-3p, mmu-miR-297b-5p, mmu-miR-297c-5p, mmu-miR-298-5p, mmu-miR-301a-3p, mmu-miR-301b-3p, mmu-miR-302a-3p, mmu-miR-302b-3p, mmu-miR-302d-3p, mmu-miR-3057-5p, mmu-miR-3059-5p, mmu-miR-3062-5p, mmu-miR-3064-5p, mmu-miR-3065-5p, mmu-miR-3067-5p, mmu-miR-3071-5p, mmu-miR-3073a-3p, mmu-miR-3074-2-3p, mmu-miR-3076-5p, mmu-miR-3078-5p, mmu-miR-3082-5p, mmu-miR-3085-3p,
mmu-miR-3087-3p, mmu-miR-3089-3p, mmu-miR-3089-5p, mmu-miR-3090-3p, mmu-miR-3092-3p, mmu-miR-3093-5p, mmu-miR-3097-5p, mmu-miR-3098-3p, mmu-miR-30e-5p, mmu-miR-31-5p, mmu-miR-3101-5p, mmu-miR-3102-5p, mmu-miR-3105-3p, mmu-miR-3106-5p, mmu-miR-3108-5p, mmu-miR-3110-5p, mmu-miR-32-5p, mmu-miR-320-3p, mmu-miR-322-5p, mmu-miR-323-5p, mmu-miR-324-3p, mmu-miR-324-5p, mmu-miR-326-3p, mmu-miR-328-3p, mmu-miR-329-3p,
mmu-miR-330-5p, mmu-miR-335-3p, mmu-miR-339-5p, mmu-miR-340-5p, mmu-miR-342-3p, mmu-miR-343, mmu-miR-344-3p, mmu-miR-344d-3p, mmu-miR-344e-3p, mmu-miR-344f-5p, mmu-miR-345-3p, mmu-miR-346-5p, mmu-miR-3470a, mmu-miR-3470b, mmu-miR-3471, mmu-miR-3473c, mmu-miR-3473d, mmu-miR-34a-5p, mmu-miR-34b-3p, mmu-miR-34b-5p, mmu-miR-34c-5p, mmu-miR-3572-3p, mmu-miR-362-3p, mmu-miR-362-5p, mmu-miR-363-3p,
mmu-miR-367-3p, mmu-miR-369-3p, mmu-miR-370-3p, mmu-miR-374b-5p, mmu-miR-374c-5p, mmu-miR-376b-3p, mmu-miR-377-3p, mmu-miR-378a-3p, mmu-miR-380-3p, mmu-miR-382-5p, mmu-miR-383-5p, mmu-miR-384-3p, mmu-miR-3961, mmu-miR-410-3p, mmu-miR-411-5p, mmu-miR-412-3p, mmu-miR-425-5p, mmu-miR-429-3p, mmu-miR-448-3p, mmu-miR-449a-5p, mmu-miR-449b, mmu-miR-449c-5p, mmu-miR-450b-5p, mmu-miR-451a, mmu-miR-465a-5p,
mmu-miR-465b-5p, mmu-miR-465c-5p, mmu-miR-466a-3p, mmu-miR-466a-5p, mmu-miR-466b-3p, mmu-miR-466b-5p, mmu-miR-466c-3p, mmu-miR-466c-5p, mmu-miR-466d-3p, mmu-miR-466d-5p, mmu-miR-466e-3p, mmu-miR-466e-5p, mmu-miR-466f, mmu-miR-466f-3p, mmu-miR-466f-5p, mmu-miR-466h-3p, mmu-miR-466h-5p, mmu-miR-466i-3p, mmu-miR-466i-5p, mmu-miR-466j, mmu-miR-466k, mmu-miR-466l-3p, mmu-miR-466l-5p, mmu-miR-466m-3p, mmu-miR-466m-5p,
mmu-miR-466n-3p, mmu-miR-466n-5p, mmu-miR-466o-3p, mmu-miR-466o-5p, mmu-miR-466p-3p, mmu-miR-466p-5p, mmu-miR-466q, mmu-miR-467a-5p, mmu-miR-467f, mmu-miR-467g, mmu-miR-484, mmu-miR-489-3p, mmu-miR-495-3p, mmu-miR-497a-5p, mmu-miR-509-3p, mmu-miR-509-5p, mmu-miR-5098, mmu-miR-5101, mmu-miR-5104, mmu-miR-511-3p, mmu-miR-511-5p, mmu-miR-5110, mmu-miR-5116, mmu-miR-5119, mmu-miR-5123,
mmu-miR-5125, mmu-miR-5127, mmu-miR-5130, mmu-miR-5135, mmu-miR-532-3p, mmu-miR-532-5p, mmu-miR-539-5p, mmu-miR-541-5p, mmu-miR-543-3p, mmu-miR-546, mmu-miR-568, mmu-miR-574-5p, mmu-miR-590-3p, mmu-miR-592-5p, mmu-miR-653-5p, mmu-miR-665-3p, mmu-miR-669a-3-3p, mmu-miR-669a-3p, mmu-miR-669a-5p, mmu-miR-669b-5p, mmu-miR-669c-3p, mmu-miR-669c-5p, mmu-miR-669d-5p, mmu-miR-669f-3p, mmu-miR-669f-5p,
mmu-miR-669h-3p, mmu-miR-669i, mmu-miR-669j, mmu-miR-669k-3p, mmu-miR-669l-5p, mmu-miR-669m-3p, mmu-miR-669m-5p, mmu-miR-669n, mmu-miR-669o-3p, mmu-miR-669p-5p, mmu-miR-672-3p, mmu-miR-672-5p, mmu-miR-673-5p, mmu-miR-674-5p, mmu-miR-677-5p, mmu-miR-679-3p, mmu-miR-683, mmu-miR-686, mmu-miR-692, mmu-miR-694, mmu-miR-696, mmu-miR-697, mmu-miR-7018-3p, mmu-miR-7023-3p, mmu-miR-703,
mmu-miR-706, mmu-miR-7068-3p, mmu-miR-709, mmu-miR-713, mmu-miR-721, mmu-miR-742-3p, mmu-miR-743a-3p, mmu-miR-743b-3p, mmu-miR-743b-5p, mmu-miR-758-3p, mmu-miR-759, mmu-miR-760-5p, mmu-miR-764-3p, mmu-miR-764-5p, mmu-miR-7b-5p, mmu-miR-804, mmu-miR-8103, mmu-miR-872-5p, mmu-miR-874-3p, mmu-miR-875-5p, mmu-miR-876-5p, mmu-miR-881-3p, mmu-miR-883a-3p, mmu-miR-883a-5p, mmu-miR-883b-3p,
mmu-miR-9-5p, mmu-miR-92a-3p, mmu-miR-92b-3p, mmu-miR-93-5p

microRNA set: postsynaptic density (GO:0014069)
